Organism: Saccharomyces cerevisiae S288C
Source: Alliance of Genome Resources disease annotations
Further genes annotated only to more specific terms: 784
Evidence codes: IEA electronic annotation

Associated genes (1):
- ADE1 (phosphoribosylaminoimidazolesuccinocarboxamide synthase): implicated via orthology, IEA based on PAICS (Hsa)

Disease: autosomal recessive disease
An autosomal genetic disease that is characterized by the presence of two mutated copies of the gene, both of which must be present in order for the disease or trait to develop.
Identifier: DOID:0050737
Parent terms: is a autosomal genetic disease
Child terms with annotated genes: xeroderma pigmentosum (9); Usher syndrome (2); Antley-Bixler syndrome with disordered steroidogenesis (1); proteasome-associated autoinflammatory syndrome 1 (1); Walker-Warburg syndrome (7); autosomal recessive nonsyndromic deafness (10); Seckel syndrome (4); cranioectodermal dysplasia (2); glycogen storage disease XV (2); congenital generalized lipodystrophy (4); muscular dystrophy-dystroglycanopathy type B1 (3); oculocutaneous albinism (9); Bjornstad syndrome (1); Bowen-Conradi syndrome (1); 3-methylcrotonyl-CoA carboxylase deficiency (1); ARC syndrome (1); choreaacanthocytosis (1); rapadilino syndrome (1); peroxisomal acyl-CoA oxidase deficiency (1); Kahrizi syndrome (1); spondyloepimetaphyseal dysplasia, Pakistani type (2); Perrault syndrome (4); infantile cerebellar-retinal degeneration (1); spastic ataxia 3 (1); spastic ataxia 5 (2); autosomal recessive cerebellar ataxia (33); congenital nonspherocytic hemolytic anemia 4 (1); congenital nonspherocytic hemolytic anemia 5 (5); infantile-onset myofibrillar myopathy 12 with cardiomyopathy (1); congenital disorder of glycosylation type IIbb (1); congenital disorder of glycosylation type IIy (1); immunodeficiency 113 (1); Meier-Gorlin syndrome 9 (1); developmental and epileptic encephalopathy 111 (1); developmental and epileptic encephalopathy 115 (1); hydroxyprolinemia (1); reticular dysgenesis (1); DNA ligase IV deficiency (1); autosomal recessive pyridoxine-refractory sideroblastic anemia 2 (1); amyotrophic lateral sclerosis type 1 (3); Warburg micro syndrome (1); UV-sensitive syndrome (2); pontocerebellar hypoplasia type 1B (1); pontocerebellar hypoplasia type 2A (1); pontocerebellar hypoplasia type 2B (1); pontocerebellar hypoplasia type 2C (1); pontocerebellar hypoplasia type 2E (1); congenital secretory chloride diarrhea 1 (1); autosomal recessive intellectual developmental disorder (51); CEDNIK syndrome (2); hypoparathyroidism-retardation-dysmorphism syndrome (1); adenine phosphoribosyltransferase deficiency (2); Parkinson's disease 6 (1); Warsaw breakage syndrome (1); poikiloderma with neutropenia (1); Kufor-Rakeb syndrome (1); lethal congenital contracture syndrome (3); Yunis-Varon syndrome (1); XFE progeroid syndrome (2); permanent neonatal diabetes mellitus (5)
